meiotic chromosome organization variant
Caenorhabditis elegans, WormBase phenotype annotations

Any variation in the process of chromosome organization that is involved in meiosis, compared to control.

Identifier: WBPhenotype:0002012
Parent terms: is a meiosis variant
Child terms with annotated genes: chromosome disjunction defective (185); synapsis defective (13); crossover defective (16); desynapsis defective (3); meiotic chromatin reorganization variant (3); univalent meiotic chromosomes (20); crossover variant (5); synapsis formation variant (3)

Genes whose perturbation gives this phenotype (6):
- rad-54.L (DNA repair and recombination protein RAD54-like): (allele) WBPaper00056624
- mrg-1 (Mortality factor related protein 1): (allele) WBPaper00040534; (RNAi) WBPaper00040534
- htp-1 (HORMA domain-containing protein): (RNAi) WBPaper00032270
- zhp-3 (Zip homologous protein 3): (allele) WBPaper00060847
- rad-51 (DNA repair protein RAD51 homolog): (allele) WBPaper00056625
- scc-2 (Nipped-B-like protein scc-2): (RNAi) WBPaper00040110

Further genes annotated to more specific terms (193):
rec-1, vig-1, gna-2, eri-5, him-10, gpr-2, F13D12.5, lin-1, cra-1, T07G12.20, rad-50, F46A9.15, gldr-2, unc-71, skr-13, syp-3, fkb-7, emb-26, rsa-1, hcp-2, xpf-1, fbf-2, coh-1, xnd-1, C30G12.6,
W09H1.9, mut-7, nos-2, syp-1, skr-2, zhp-1, mei-1, hpo-9, K04C2.t3, pept-3, rfs-1, capg-1, rrf-3, zhp-4, dsb-2, hil-5, dcr-1, viln-1, dlc-1, mut-3, K12C11.1, ogr-2, chk-2, bud-13, arx-5,
C17G10.1, piga-1, klp-3, htz-1, prp-8, hrpk-1, him-5, smk-1, W09H1.4, gpr-1, such-1, C37F5.2, ess-2, sao-1, emb-30, cids-1, cids-2, klp-16, zim-2, gtsf-1, him-1, F56C9.12, smo-1, top-1, mrt-2,
him-11, htp-2, T24F1.10, lips-9, tac-1, skr-12, Y43E12A.3, npp-18, sws-1, mbk-2, him-17, scc-1, him-4, him-13, thoc-2, W09G3.7, lex-1, Y66D12A.16, unc-86, eri-3, F56F4.t1, rad-4, ppfr-1, rpa-2, him-2,
deb-1, sgo-1, lab-1, gsp-2, egl-50, zhp-2, prp-38, sep-1, him-14, wbp-11, atl-1, dhc-1, icd-2, dsb-1, cep-1, nhr-2, ife-2, mei-2, syp-2, him-3, klp-18, coh-3, klp-15, gcna-1, mdf-1,
fzy-1, brd-1, syp-4, eri-1, smc-3, klp-7, skr-1, Y56A3A.2, mel-26, dpy-28, ZK177.14, tim-1, mesp-1, sld-2, spig-18, mina-1, set-2, linc-30, zim-1, rde-3, him-8, cls-2, mre-11, him-19, rec-8,
moc-3, hus-1, him-7, smc-5, F33H2.6, her-1, duo-1, clec-64, plk-2, ctf-4, mdf-2, T07G12.21, F25G6.9, cki-2, lig-4, old-2, raga-1, chkr-2, fbxa-108, hmg-20, htp-3, C05C10.5, H31G24.3, him-6, brc-1,
zim-3, C34F6.1, parg-1, Y53C12B.1, air-1, mob-4, pph-4.1, dpy-26, arp-6, K02B12.t1, rde-2, dpy-21, cec-5, ula-1, slx-1, srgp-1, C34B2.4, lipl-5
